Exostoses multiple type 1
Homo sapiens, Enrichr library Rare Diseases AutoRIF Gene Lists

Set type: genes associated with a disease
Resource: https://amp.pharm.mssm.edu/geneshot/

Genes (67):
ADAMTS2, BCL2, BMP2, BMPR2, C2, CAPS, CDK4, CDK5, CDKAL1, CDKN1B, CDKN2B, COL10A1, COL11A2, COL2A1, COL9A1, CTNNB1, DDIT3, EDN3, ESRRG, EXT1, EXT2, EXTL1, EXTL2, FAM20B, FGF10,
FGF2, FGF8, FGFR3, FN1, FOS, FTO, GAN, HHEX, HS6ST1, IBSP, IGF1, IGF2BP2, IHH, ILK, ITGA10, KCNQ3, LOX, MEN1, MYC, NF1, NOS2, NOS3, PCNA, PTER, PTH,
PTH1R, PTH2, PTHLH, PTPN11, RAD21, REN, SFRP4, SLC30A8, SLMAP, SMPD1, SMPD3, STS, TCF4, TCF7L2, TG, TIMP1, TRPS1
